microRNA set: sexual reproduction
Species: Homo sapiens
Database: miEAA, miRPathDB GO Biological process mature

microRNAs (15):
hsa-miR-130a-3p, hsa-miR-200c-3p, hsa-miR-144-3p, hsa-let-7a-2-3p, hsa-miR-214-3p, hsa-miR-205-5p, hsa-miR-133b, hsa-let-7g-3p, hsa-miR-451a, hsa-miR-101-3p, hsa-miR-135a-5p, hsa-miR-126-3p, hsa-miR-22-3p, hsa-miR-422a, hsa-miR-16-5p
